GO term: negative regulation of actin nucleation
Species: Dictyostelium discoideum
Database: Gene Ontology annotations
Description: Any process that stops, prevents, or reduces the frequency, rate or extent of actin nucleation, the initial step in the formation of an actin filament in which actin monomers combine to form a new filament.
Identifier: GO:0051126
Synonyms: down regulation of actin nucleation; down-regulation of actin nucleation; downregulation of actin nucleation
Parent terms: is a regulation of actin nucleation; is a negative regulation of cytoskeleton organization; is a negative regulation of supramolecular fiber organization
Regulates: negatively regulates actin nucleation
Child terms with annotated genes: negative regulation of Arp2/3 complex-mediated actin nucleation (1)
Aspect: biological process
Evidence codes: IBA biological aspect of ancestor; IEA electronic annotation

Genes annotated directly (1):
- DDB_G0291009 (hypothetical protein): involved in, IEA; IBA

Further genes annotated to more specific terms (1):
gmfA
